PMC10363146-41598 2023 38681 MOESM1 ESM.pdf-398-ZEB1 ZEB1
Homo sapiens, Enrichr library Rummagene transcription factors

Study: PMC10363146
Set type: gene sets mined from supplementary tables of open-access papers
Resource: https://rummagene.com/

Genes (24):
ATP12A, BDKRB2, COL25A1, DEFB103A, DEFB103B, GARIN3, ING2, JUN, KRTAP12-2, KRTAP12-3, LONP1, MB21D2, MSANTD3, MTCL3, OR13D1, PCDHA4, RAG2, RARB, RND3, RNF122, SEMA3E, SLC28A2, SLC35G1, TTC28
